Disease: Blau syndrome
Species: Homo sapiens
Database: GenCC gene-disease validity submissions
Identifier: MONDO:0008523

Genes (1):
- NOD2 (nucleotide binding oligomerization domain containing 2): definitive (autosomal dominant, ClinGen) PMID:11528384 PMID:12428248; strong (autosomal dominant, Genomics England PanelApp); definitive (autosomal dominant, Illumina) PMID:11528384 PMID:15459013; strong (autosomal dominant, Labcorp Genetics (formerly Invitae)) PMID:11528384 PMID:15459013; 3 more
